ZNF117 (zinc finger protein 117)
Homo sapiens, ChEA3 tissue library, brain

Content: genes co-expressed with the factor in samples of this tissue

Co-expressed genes (300):
SLC2A7, TFB1M, WSB1, RP11-438E8.2, CFAP69, RPL21P108, HNRNPA1P7, TIA1, KCNE4, ARID1B, FNBP1L, PTBP2, RIMKLB, NXNL2, ANKRD10, CHD9, CCDC14, IGDCC4, TIGD1, PCDHA4, RFX3, SOX4, PPIP5K2, DELEC1, LDHAL6CP,
AC011043.1, GALR1, BAZ2B, ZNF518A, BMS1P1, ZNF292, TEX35, POGZ, SREK1, NREP, UGT1A1, ACSM2A, THUMPD1, ARID2, PHIP, JMJD1C, PPP6R3, RP11-484L7.2, ZNF532, KAT6B, ZBTB10, TMEM182, KANSL1L, RANBP17, SOX9,
ALPK1, TRAPPC3L, ALG10B, TLK1, ARHGAP15, ZNF638, VPS13B, ZSCAN30, TCF12, OGA, ZNF154, ZC3H11D, TOP2B, TET2, SLFN12L, GPR137C, CREB1, UGT2A1, AP002962.1, TRA2A, PCMTD1, CSNK1A1, OGT, HMGCS1, SYNE2,
SF3B1, FZD3, ZMYM2, ERV3-1, CYSLTR1, CTNND1, HTN1, HTRA4, CTD-2554C21.2, TCF4, NUP107, ASZ1, AC010894.4, FSIP2, ETNK1, PAXBP1, PGAP1, CEP170, WDR48, UBA6, MMS22L, DLG5, RP11-749H20.3, ASTN2, OR13C1P,
SETBP1, EYS, POTEC, PUS7L, RDH16, MARCHF6, KIAA0408, SPDYE16, XPO1, CYSLTR2, METTL21EP, FOXG1, ACSM2B, AFDN, ANKLE1, DMTF1, SOX11, CPN2, MRPL42, PCMTD2, GPATCH2L, ADH4, MARCKS, ZNF789, EIF4G2,
THOC2, CLN5, GLCCI1, ABCA1, OLA1P3, CBR4, WNK3, HSF2, ROBO2, HLTF, DYNC2H1, PDCD4, FMO5, CCDC169, REV3L, CEP95, ORC4, PRKD3, POU5F2, SRSF6, RP11-317B17.3, PNISR, EFHC1, AASS, GABPB2,
AKR1B15, KMT2C, SOX6, UGGT2, VCAN, LCLAT1, KLHL28, HTN3, NHSL1, KLRD1, BTAF1, AEBP2, CAPZA2, PARP15, SPATA6L, HBP1, RSPRY1, C9orf72, ITGB8, LECT2, REXO1L1P, TMEM212, LINC02898, SSBP2, PRDM7,
KMT2E, CRB1, SP4, PTGR3, SRSF10, TOB1, RO60, TOGARAM2, MAP4K5, FRK, ACVR2A, ASB3, RP11-307A17.2, DCDC1, RP11-153M7.3, PPP1CB, RP11-52B19.1, SLC25A36, PRRG4, ANP32E, PTPRG, C4orf36, RP11-568K15.1, RBPJ, CABP4,
AMD1P4, BMS1P2, HP1BP3, AKAP13, SFT2D2, LTN1, CTCFL, ZNF286A, EIF4E, NHLRC3, INSL6, RP4-635E18.9, DOCK7, SRGAP2B, SLC7A9, NAIP, TMEM33, ATP10B, TECRL, DDX5, IYD, ADNP, FAM47E, FAM171B, SHPRH,
TMEM154, PTEN, SLC35F5, ZNF785, GADL1, ZNF677, CCDC66, CNOT2, KYNU, ZNF333, CXADR, ZNF254, BNIP3L, GOLGA6L9, ZNF8, UBR5, NBPF14, SNRPGP10, MYEF2, ABCC9, CSPG4P12, MORC4, WDPCP, NPAP1, AL365202.1,
NIBAN3, NEK1, OR1L6, EPM2AIP1, FCN1, KIF20B, CHP2, MIER1, CHD2, SLC30A2, MTF2, ZFHX4, MAGI1, RP1-76C18.1, DYNAP, SALL3, TRMT13, OCLN, SPAG9, MATR3, PDE6A, KDM5A, LRP6, NSD3, DNAJB7,
ATRX, ZNF812P, MED8, LCORL, RP11-1023L17.1, SKIL, DDX17, ARID4A, MOB1B, INTS6, VANGL2, ZNF568, PBRM1, VNN3P, MDM4, HNRNPH1, THOC1, RP11-453N18.1, ZMYM1, AGO3, GPC2, KDM5B, ASCC1, GSDMB, ZNF563
